# injury

Organism: Homo sapiens
Source: Harmonizome dataset GeneRIF Biological Term Annotations
Set type: biological term
Association: gene-biological term associations from literature-supported statements describing functions of genes
Measurement: association by literature curation

Damage inflicted on the body as the direct or indirect result of an external force, with or without disruption of structural continuity. (Experimental Factor Ontology, EFO_0000546)

Genes (844):
TNF, PTGER2, VSIG4, HMOX1, CHIT1, HBEGF, PIK3CG, PNPLA3, ADIPOQ, PDPK1, IFNA2, POSTN, MIR192, AGTR2, PARP1, STAT3, E2F1, CPS1, FLT1, BMP2, MTOR, MAS1, EPX, MMP7, SPHK1,
TNNI3K, RBP4, NR1I3, RTN4R, IQGAP1, CCL5, CRLF2, NDUFB2, CCN2, TREM1, NPPB, IL4, TF, PRG4, ABCC4, VCAN, MIR205, IL10, PRDX2, TRIM63, PRF1, COL3A1, VASP, MTRNR2L1, C3AR1,
KITLG, KRT20, TLR4, CSF3, PVALB, HGF, ADORA1, APOE, MIR16-1, TGFBI, SLC29A4, SYK, TNC, ADRA2B, POMC, VASN, NEFH, EGF, NOX4, SEMA4D, EIF4G1, SLC9A3, SCP2, CXCL13, SERPINF2,
HOMER1, TREML1, XDH, MYH10, AQP4, CFTR, SLC22A12, IL1B, ANXA1, ANGPT2, ICOS, IL17F, VDR, MPO, SMARCA4, CHRM1, CTHRC1, EGR1, APOA1, ADM, SNCA, CA4, PENK, GRN, SELP,
GSTT1, CAPN2, IRF2, SLC15A1, CXCL12, XBP1, DKK1, TNFSF15, F2RL1, PTEN, NPR1, CCL20, RAP1B, FASLG, MIR146A, ADM2, NTF3, NGF, FGB, OLIG2, MAPK8IP3, RNF13, PRMT1, SPTA1, DYSF,
ADAM17, TNNI1, AIFM1, SNAI1, ADORA2A, ADAM12, LGALS1, IL11, PAPPA, PDGFD, TTN, CYP3A4, EREG, FKBP4, KL, ACSM3, AMBP, VEGFA, TSLP, ARHGAP15, MIR24-1, KRT8, THBS2, TNFRSF1A, CACNB4,
SSB, S100A9, VWF, IL12A, C4B, CHI3L1, BFAR, BAG3, IL2RA, SPTAN1, PTMA, CSPG4, TNFSF12, MYD88, SELE, HAVCR1, PPARA, LGMN, S100A1, LEP, STAT1, C5, LPAR1, TRPM7, TGFB1,
IL27, FLT3LG, MAPK1, SIRT1, PRKCE, CXCR4, TRAP1, SHH, CACYBP, CXCL16, SGK1, ERBB2, SPRY2, PIDD1, ITGA6, PDCD5, STIM1, MAPK8, APC, STC1, DDN, TXN, ITGAM, SRY, HSPA4,
APOM, PRDX4, TRPM8, HMGCR, PROC, AQP5, SNX12, FGF7, CYBA, MMP9, TJP1, BDNF, MIR30D, BMP6, LPAR2, KRT18, TNMD, P2RY2, PTGS2, CTLA4, PRDX1, NAT2, NGB, INPP5D, HLA-DQA1,
C5AR1, FGF10, SMARCA2, MYH11, ELANE, SOCS3, GSR, KLF2, ECT2, F5, CAPN1, GPX1, FYN, PALLD, ARSB, NOS3, B2M, LPP, SFTPA1, ADAMTS13, CYBB, NEWENTRY, MBP, NTN1, AIMP1,
HSP90AB1, AGGF1, BID, BECN1, HLA-DRB1, SLC29A1, IL33, IRS2, NFASC, CNR2, THPO, MMP3, DDR1, PAFAH2, C3, IL22, AZU1, BMP7, THBD, HSPB1, PDGFRA, IL32, ATM, CSF1, SLC2A1,
CCR2, TAC1, IGF1R, SERPINF1, CALM2, TLR2, WNT4, MAPK14, CD59, SLC6A3, IL17A, NRG1, PRDX3, HSPA1B, SMAD1, RAN, CKM, CYCS, P2RX3, ADAM9, ITGB2, SERPINA1, MT-ND1, SMAD7, IL13,
GSTA4, IL16, PDE4A, EDNRB, SERPINB4, RTN4, GFAP, MAP3K1, CRP, BHMT, PRKN, ING1, BCL2L1, CHRFAM7A, IRAK3, NOD2, TGFBR3, FGF21, VNN1, NOX1, MIR1-1, HDGF, PSMC1, CDC42, SLC8A1,
GAL, PLAU, KDR, PANX1, P2RY1, MET, REG3A, PAK1, CASP7, MAPK9, ADD1, CDK2, CYP2C8, DUOX1, MIR499A, ACSF3, SERPINE1, AKR1C2, ITGB4, GZMB, FOXO3, SOD1, PON1, FANCL, PRKCZ,
ACE, AGT, SREBF2, TNFSF9, CD40LG, VGF, S100B, MIR92A2, HPX, PROCR, XIAP, UCHL1, SCN9A, ETFA, HLA-E, NTNG1, AZGP1, GAD1, MMP19, IL37, ACVR1, GJA1, PPARD, TNNT2, NR3C1,
SMPD2, MC1R, SCGN, MIR155, DCX, HDC, MMP12, NOS2, NES, ABCC3, NECTIN1, IL12B, SCNN1B, P2RY12, YWHAB, SIRT3, TNFSF14, KIRREL1, ELOVL6, PAX7, CCR6, TNNI3, LMO4, PCMT1, MMP2,
CDKN1A, CTNNB1, SLC44A2, FCGR1A, MFGE8, IGF1, TRPV3, CYSLTR1, IL1A, PPFIA1, NDRG2, IDH1, KLK1, CREBBP, CCKBR, DNASE1, GLRX, AKT1, CDK1, SPARC, CASP8, FABP2, CHEK1, TNFRSF12A, IDH2,
NDRG1, JAK2, SCN8A, PLSCR1, CAPNS2, IRS1, PLAUR, SERPINC1, GPT, BRAF, SRC, CYP2A13, ECE1, ADCYAP1, POR, PRKCD, NGFR, COL4A3, CD40, TNFRSF11A, CYSLTR2, CLDN5, ANXA2, FBLN7, ABCC2,
BAX, NOS1, PTGIS, GP6, ENPP4, GH1, AQP1, DNM1L, NPHS2, FGF2, ACE2, HCAR1, LGALS3, EGFR, CPB2, CMKLR1, CALCA, VHL, RGMA, TSPAN9, PDCD1, YAP1, ADA, MMP14, IGFBP3,
F11R, WTAP, SCN5A, UCP2, UMOD, TNFRSF11B, CASP9, SLC1A2, GSN, UCN, MYBL2, SERPINA4, SELL, XRCC1, SAT1, GSTM1, MB, PTK2, RRM2B, GDF15, IL6, APOH, CTSB, NEUROG2, HSPA1A,
CD24, PTGER1, PRKG1, CYP19A1, P2RX7, COL1A1, TNFSF11, ITGB1, ATG5, ROCK1, SRF, GPNMB, TRIM21, GDF5, HRG, CAMK2B, TTR, LRP2, ANP32A, VCAM1, ECRG4, APAF1, SMAD3, ATP7A, CEBPB,
DAXX, FAS, PLAGL2, SPINT1, SLPI, SP1, TNFAIP3, HBA1, LCN2, ACAN, PINK1, PPARG, PRCP, CD38, ADORA3, AAMP, SQSTM1, IL6R, PLET1, TEK, TRPM2, CCL2, SOD2, FGF23, GSK3B,
LDHA, FAP, CRYAA, PF4, TRPA1, DPP4, GDNF, TNFSF10, OLR1, DRD2, PAX2, BGN, MAPK11, PPP3CA, ICAM1, ABCB1, CXCR1, IL2, PLA2G2A, AGTR1, IL1RN, HCRT, MAP2, L1CAM, KCNC4,
ASIC3, HLA-B, EPHX2, TPM4, IL18BP, CFL1, ENTPD1, ATP8B1, WTIP, HEXD, TSC22D3, EXOC5, MT2A, MIR494, HJV, CYP3A5, CELF2, SCGB1A1, ALAD, FBLN5, GP1BA, PLA2G7, HAS3, FTH1, MMP1,
PTPRZ1, DEFB103B, NDRG4, IGFBP7, EIF4G2, CAV1, ACVRL1, S100A12, NT5E, RNLS, DDAH2, TLR3, BAG4, KCNK2, ALOX12, HMOX2, CFH, NEFL, CST3, MAP3K5, APP, CLU, HABP2, RETN, MIF,
ITGAV, CD14, F2, NAMPT, GLO1, PNMT, RO60, BMI1, CCDC148, ZAP70, PARK7, JUNB, TIRAP, CXCR2, IFNG, MAP3K8, CXCR3, MIR210, SFTPB, ITGA8, AMPD1, VPS41, FGFBP1, DLAT, HMGB1,
EGFL7, HSPA1L, TRPV4, CD44, FBXO32, TNFRSF1B, NPR3, HSPB2, EDNRA, CAST, MAPK3, SUFU, TNFAIP8, UBC, NRTN, CXCL10, GRK2, CD1D, QKI, ALB, SOST, PRNP, EPOR, TMBIM6, NR4A3,
IL18, CYP2C19, IL20, SAA1, KLF6, TGFB2, CD163, LECT2, MUC1, KLK3, PROM1, HSPA12B, ERO1A, ANK3, NTRK2, NOTCH3, VIP, RELA, FCGR2A, CYP2E1, SPRR2A, ABCB11, PGF, HK2, GCH1,
NFKB1, CCL17, EPO, DDIT4, MCL1, PPP3CB, TLR1, HYOU1, GSTP1, COMT, CXCL9, ABCC1, RHOA, FABP1, MIR10A, HYAL2, TOP1MT, ELAVL1, TYK2, SMAD6, ADAMTS4, MIR17HG, IGFBP1, SOD3, JUN,
COP1, ASIC1, ADAMTS14, TNFRSF25, SLC6A4, NLRP3, SIRPA, CX3CR1, CACNA2D1, HPGDS, NR1H4, SIGLEC8, AKR1B1, XRCC3, COL18A1, THBS1, FOXH1, TLR9, MIR122, SPP1, NFE2L2, TRPV1, AOC3, MIR24-2, AVP,
TJP2, AIP, AGER, MRTFA, TP53, MAP2K1, CYP7A1, ADIPOR1, CAMP, ATF4, SELPLG, MIR1-2, MAP2K3, SLC22A8, UHRF1, ECEL1, ANGPTL4, TNFRSF10B, MYBPC3, GRM5, SLCO1B1, KLRC2, CCL3, SLC2A9, MST1R,
CXCL8, HMCN1, HP, MIR424, GPR39, ENO2, MIR223, GHRL, PTPRO, RB1CC1, CD34, HOXB13, F3, S1PR3, KCNA5, MTHFR, KLF15, TYROBP, CD47, PRKAA2, PRKCA, KLRK1, INPPL1, CX3CL1, IL31,
NTRK1, CACNG2, EDN1, HAMP, ALOX15, IRF9, S100A8, MAPT, OCLN, MRE11, PRL, MEGF10, SLC9A1, BCL2, UGT1A1, F2R, MYCN, PTX3, MPRIP, MIR21, TIMP1, ITGA7, NOP53, NOTCH1, ANGPT1,
CASP3, FGA, GRK6, PON3, BIRC5, VOPP1, ATF3, TNFSF13B, CYP2C9, DMD, HEY2, SRA1, TBX20, HIF1A, GC, NFKBIA, FABP3, HAS1, MBL2
